Set: RELA
Species: Homo sapiens
Database: Harmonizome dataset Hub Proteins Protein-Protein Interactions
Description: v-rel avian reticuloendotheliosis viral oncogene homolog A. NF-kappa-B is a ubiquitous transcription factor involved in several biological processes. It is held in the cytoplasm in an inactive state by specific inhibitors. Upon degradation of the inhibitor, NF-kappa-B moves to the nucleus and activates transcription of specific genes. NF-kappa-B is composed of NFKB1 or NFKB2 bound to either REL, RELA, or RELB. The most abundant form of NF-kappa-B is NFKB1 complexed with the product of this gene, RELA. Four transcript variants encoding different isoforms have been found for this gene. [provided by RefSeq, Sep 2011] (NCBI Entrez Gene Database, 5970)
Link: http://www.ncbi.nlm.nih.gov/gene/5970
Set type: hub protein
Association: protein-hub protein associations from aggregated protein-protein interaction data
Measurement: association by data aggregation

Genes (269):
AATF, ACHE, ACTG1, ACTL6A, ADAM2, AHR, AIFM1, AKAP8, AKAP8L, AKIP1, ALK, APBA2, AR, ASCC1, ASCC2, ASCC3, ATF2, ATF3, ATF4, ATF7, ATP5F1A, BAG2, BANP, BARD1, BCL3,
BRCA1, BRMS1, BTK, BTRC, CAD, CALM1, CAMK4, CARM1, CCAR2, CCT4, CCT8, CDK9, CEBPB, CEBPD, CHEK1, CHUK, CLTC, COMMD1, COMMD10, COMMD2, COMMD4, COMMD5, COMMD6, COMMD7, COMMD8,
CREBBP, CSNK2A1, CSNK2A2, CUL2, DDX1, DDX21, DEFB4A, DHX9, DNAJA1, DNAJA3, DPF2, EEF1A2, EFTUD2, EGR1, EHMT1, EP300, EPRS1, ESR1, ETHE1, FAF1, FBL, FOS, FUS, GCN1, GFI1,
GSK3B, GTF2B, H1-2, HAX1, HCFC1, HDAC1, HDAC2, HDAC3, HEXIM1, HMGA2, HMGB1, HNRNPM, HNRNPU, HSP90AA1, HSP90AB1, HSPA1A, HSPA1L, HSPA4, HSPA5, HSPA8, HSPA9, HSPH1, IKBKB, IKBKE, ILF2,
ING4, IQGAP2, IRAK1BP1, IRF1, IRF2, IRF3, IRF8, IRF9, IRS4, ISG20, ITGB3BP, JUN, KAT2B, KCTD12, KDM2A, KPNA2, KPNA3, KRIT1, LARS1, LGALS3BP, MAFK, MAP2K6, MAP3K7, MAP3K8, MAPK1,
MAPK14, MARS1, MATR3, MED15, MED23, MED7, MEFV, MEN1, MRPL12, MST1R, MTDH, MTPN, MYC, MYH10, NCF1, NCOA3, NCOA6, NCOR2, NFAT5, NFKB1, NFKB2, NFKBIA, NFKBIB, NFKBIE, NFKBIZ,
NKRF, NKX2-1, NMI, NOTCH1, NPM1, NR3C1, NR4A2, NSD1, NUCLEOLIN, OGT, PARP1, PCNA, PDCD11, PDE8A, PDLIM2, PGR, PHB1, PHB2, PIAS1, PIAS3, PIM1, PIN1, PML, POU2F1, PPARA,
PPARD, PPP1R13L, PPP2CA, PPP2CB, PPP2R1B, PPP4C, PRKACA, PRKCZ, PRKDC, PRMT1, PRTN3, PSMD10, PURB, PYCR2, RAC1, RAC2, RAC3, RBM39, REL, RELA, RELB, REPS2, RFC1, RNF25, RPL18,
RPL23, RPL27, RPL7, RPLP0P6, RPS13, RPS14, RPS16, RPS27A, RPS3, RPS6KA4, RPS6KA5, RUVBL1, RUVBL2, RXRA, SETD6, SETD7, SFPQ, SIN3A, SIRT1, SIRT5, SIRT6, SLC25A5, SLC25A6, SMARCC2, SNAI1,
SNIP1, SOCS1, SP1, SPEG, SRF, STAT1, STAT3, STAT6, TAF1, TAF11, TAF4B, TAF6, TAF9, TBK1, TBP, TCP1, TERT, TGM2, TIMM50, TLE1, TLE5, TNIP2, TP53BP1, TP53BP2, TRIB3,
TRIP4, TRIP6, TSC22D3, TUBA1A, TUBA3C, TUBA3D, TUBB, TUBB2B, TUBB4A, TWIST1, UBB, UBC, UBR5, UNC5CL, USF2, USP31, UXT, VIM, YWHAH
